Set: calcifications
Species: Homo sapiens
Database: Harmonizome dataset GeneRIF Biological Term Annotations
Set type: biological term
Association: gene-biological term associations from literature-supported statements describing functions of genes
Measurement: association by literature curation

Genes (17):
SPP1 SLC20A2 SLC2A1 FGF23 GNAS SOST BRAF NT5E MGP GHRHR PDGFRB AHSG TNFRSF11B DDR2 FAM20C PDGFB GALNT3
